RISC complex
Candida dubliniensis CD36, Gene Ontology annotations

A ribonucleoprotein complex that contains members of the Argonaute family of proteins, small interfering RNAs (siRNAs) or microRNAs (miRNAs), and miRNA or siRNA-complementary mRNAs, in addition to a number of accessory factors. The RISC complex is involved in posttranscriptional repression of gene expression through downregulation of translation or induction of mRNA degradation.

Identifier: GO:0016442
Synonyms: RNA-induced silencing complex
Parent terms: is a RNAi effector complex
Aspect: cellular component
Evidence codes: IEA electronic annotation

Genes annotated directly (1):
- CD36_34660 (uncharacterized protein): part of, IEA
